HAND1 (heart and neural crest derivatives expressed 1)
Homo sapiens, ChEA3 tissue library, fibroblast

Content: genes co-expressed with the factor in samples of this tissue

Co-expressed genes (300):
CFC1, WNT8A, DKK4, RP11-758I14.3, APLNR, MSGN1, ATP12A, LHX1, CCDC182, PSKH2, PRTG, FREM1, KRT16P2, TBXT, HPGD, LRRTM1, NME8, NTS, CER1, SERPINB9, CFC1B, CNTFR, ZAP70, EOMES, CBLN1,
COCH, CABS1, JAKMIP1, TMPRSS11E, PIK3R5, LGALS12, CNTNAP2, MIXL1, ERBB4, SALL3, CXADRP3, GYPB, GLT1D1, KRT16P1, OR5AK4P, CDX2, KRT16P3, TMEM88, FGFR3, RP11-554D14.4, MUC4, CDHR1, ALOX12B, PRR23D2, CD177,
GRHL3, CXCR1, CRNN, RP11-807H22.6, KLRG2, RPTN, NKD1, COL6A4P2, FGD3, FA2H, MACROH2A2, RIPPLY1, FXYD4, PLAAT5, RHOXF1P1, FOXN4, NCAN, MAGEB17, GREP1, EVX1, MUC3A, MERTK, IGLV1-36, CDSN, AHSG,
KLK14, FGF4, TMEM132C, DLL3, LGR5, ST6GAL1, OR5AO1P, SPATA16, AC007325.2, TSPAN15, YBX2, RHOXF1, ZIC3, SCNN1B, ZIC2, RP11-323I15.2, OLFML3, IGLON5, AL008723.1, RAB15, GJB4, IL9R, PRR23D1, ISYNA1, CACNA2D2,
AFDN, HOXD1, VWA1, GDF3, HIC2, TUBB4A, ITGA9, RFPL2, WNT3A, MAPK4, OTX2, B4GALNT3, PRRT4, TUBBP5, KRTAP21-1, C6orf15, SLURP1, PPP1R1A, LAPTM4B, PLAAT2, MT-ND3, CD83, NRARP, FXYD6, SOX2,
LY6G6C, PSORS1C2, GATA6, SPTBN2, CACHD1, WDFY4, LARP7, ZNF711, UNC5CL, GSTM3P1, IGSF3, AC007326.1, TBX22, RAET1L, BAMBI, KANK4, TMC6, FOXI3, TNFSF9, GPC3, NKX1-2, EIF3CL, SLC7A3, RNF44, GPR148,
SPRR1A, CRB2, ALOX5, APELA, MARCKSL1, GSC, NOS2, PLXNA2, SP5, VAMP8, LRP4, RP4-673D20.4, FBN3, CKB, JPH1, DIPK1B, LZTS1, INPP5D, SIRPB3P, CLDN10, RBBP8NL, C2CD4C, MYO5B, ARTN, PRSS42P,
OTOP3, EPPK1, KLHL4, ANP32A, UCP1, PARP1, CCR8, FAM89A, TGM1, IL17RD, PBX2, HNRNPA1, WNK2, DMRTC1, VENTXP2, GLRA4, CBS, ADRA2C, ARHGAP40, GPR27, HSPA12B, LIX1, RP13-726E6.2, AC011513.3, BCOR,
RIMKLB, RCC2, RHOXF1P3, IGDCC3, PDX1, LRRC52, CALCR, CRABP1, CDH1, RPS2, CPSF1P1, MED14, CACNG5, KCNK13, UNC5C, RP5-875O13.7, RBM38, GALNT8, CA2, GATA3, SMIM10L2A, VANGL2, PTPRU, C19orf84, TPPP,
TSTD1, SHISAL2B, HNRNPDLP4, TMOD1, PRODH, MEX3A, EPCAM, NPSR1, RP1-20N18.10, CRYGFP, RP11-77P16.3, PAN2, KHDRBS1, DSC2, PREX1, EFNA2, CBX2, SLC6A1, ZNF204P, CGNL1, HDAC1, MESP1, DOK4, CDK18, RP11-83M16.4,
LAMA5, MTA1, PNMA3, PLEKHG4B, KRT8, RP11-599B13.9, SAFB, SPSB4, BARHL2, RBPMS2, RHPN1, FLT4, CARMIL2, RPL4, SPINDOC, SEMA6A, KCNQ2, EFNB3, PRTN3, SPINK2, RP6-24A23.6, ATP11A, PRSS50, LY6L, SRMS,
POU4F1, TUBB2B, NODAL, ITM2C, HMX1, MAPK15, GAL, SUSD2, KDM1A, CDC25A, PRR15, ARHGAP4, ISM2, PTPN6, VGLL1, MDC1, PCDH19, AMOT, NKX2-4, FGFR2, MYBL2, USP11, SPDYC, CDCA7, ZNF768
